Organism: Candida dubliniensis CD36
Source: Gene Ontology annotations
Aspect: cellular component
Evidence codes: IEA electronic annotation

Genes annotated directly (1):
- CD36_26470 (Arf family guanine nucleotide exchange factor): part of, IEA

GO term: Sec61 translocon complex
A translocon complex that contains a core heterotrimer of conserved alpha, beta and gamma subunits, and may contain additional proteins (translocon-associated proteins or TRAPs); in budding yeast the core proteins are Sec61p, Sbh1p, and Sss1p. The Sec61 translocon complex functions in cotranslational and posttranslational translocation events.
Identifier: GO:0005784
Parent terms: is a translocon complex
